Disease: hereditary spastic paraplegia 42
Species: Mus musculus
Database: Alliance of Genome Resources disease annotations
Description: A hereditary spastic paraplegia that has material basis in mutation in the SLC33A1 gene on chromosome 3q25.31.
Identifier: DOID:0110794
Synonyms: autosomal dominant spastic paraplegia 42; autosomal dominant spastic paraplegia type 42; SPG42
Parent terms: is a autosomal dominant disease; is a hereditary spastic paraplegia
Evidence codes: IEA electronic annotation

Associated genes (1):
- Slc33a1 (solute carrier family 33 (acetyl-CoA transporter), member 1): implicated via orthology, IEA based on SLC33A1 (Hsa)
